adhesions of uterus
Xenopus tropicalis, Alliance of Genome Resources disease annotations

A uterine disease that is characterized by the presence of scar tissue which attaches the uterus to another structure.

Identifier: DOID:13812
Synonyms: band of uterus; intrauterine adhesions; intrauterine synechiae
Parent terms: is a uterine disease
Evidence codes: IEA electronic annotation

Associated genes (3):
- vegfb (vascular endothelial growth factor B): marker via orthology, IEA based on Vegfa (Rno)
- vegfa (vascular endothelial growth factor A): marker via orthology, IEA based on Vegfa (Rno)
- kdr (kinase insert domain receptor): marker via orthology, IEA based on KDR (Hsa) | implicated via orthology, IEA based on Kdr (Rno)
